REXO5
Homo sapiens, miEAA, miRTarBase mature

microRNAs (2):
hsa-miR-192-5p, hsa-miR-215-5p
